PMC6963221 F1
Homo sapiens, Enrichr library PFOCR Pathways 2023

Study: PMC6963221
Set type: genes read from a pathway figure of a published paper
Resource: https://pfocr.wikipathways.org/

Genes (9):
- CGAS (cyclic GMP-AMP synthase)
- IFNAR1 (interferon alpha and beta receptor subunit 1)
- IKBKE (inhibitor of nuclear factor kappa B kinase subunit epsilon)
- MAVS (mitochondrial antiviral signaling protein)
- STAT1 (signal transducer and activator of transcription 1)
- STAT2 (signal transducer and activator of transcription 2)
- TBK1 (TANK binding kinase 1)
- TRIM25 (tripartite motif containing 25)
- XRN1 (5'-3' exoribonuclease 1)
